Disease: orofaciodigital syndrome
Species: Rattus norvegicus
Database: Alliance of Genome Resources disease annotations
Description: A syndrome that is characterized by malformations of the face, oral cavity, and digits.
Identifier: DOID:4501
Synonyms: dysplasia linguofacialis; Gorlin Psaume syndrome; oral-facial-digital syndrome; orodigitofacial dysostosis; orodigitofacial syndrome; oro-facio-digital syndrome
Parent terms: is a dysostosis; is a syndrome; is a Sex Chromosome Disorders; is a Multiple Abnormalities; is a Craniofacial Abnormalities
Child terms with annotated genes: orofaciodigital syndrome I (1); orofaciodigital syndrome IV (1); orofaciodigital syndrome V (1); Joubert syndrome with orofaciodigital defect (1); orofaciodigital syndrome IX (1); orofaciodigital syndrome XIV (1); orofaciodigital syndrome II (1); orofaciodigital syndrome XIX (1); orofaciodigital syndrome XVIII (1); orofaciodigital syndrome XX (1); orofaciodigital syndrome XVI (1); orofaciodigital syndrome XVII (1)
Evidence codes: IEA electronic annotation

Associated genes (4):
- Zrsr2 (zinc finger (CCCH type), RNA binding motif and serine/arginine rich 2): implicated via orthology, IEA based on ZRSR2 (Hsa)
- Tmem231 (transmembrane protein 231): implicated via orthology, IEA based on tmem-231 (Cel)
- 4933427D14Rikl (RIKEN cDNA 4933427D14 gene like): implicated via orthology, IEA based on KIAA0753 (Hsa)
- Zrsr2-ps1 (zinc finger (CCCH type), RNA binding motif and serine/arginine rich 2, pseudogene 1): implicated via orthology, IEA based on ZRSR2 (Hsa)

Further genes annotated to more specific terms (12):
- C2cd3 (C2 domain containing 3 centriole elongation regulator)
- Cplane1 (ciliogenesis and planar polarity effector complex subunit 1)
- Ddx59 (DEAD-box helicase 59)
- Ift57 (intraflagellar transport 57)
- Intu (inturned planar cell polarity protein)
- Nek1 (NIMA-related kinase 1)
- Ofd1 (Ofd1 centriole and centriolar satellite protein)
- Rab34 (RAB34, member RAS oncogene family)
- Scnm1 (sodium channel modifier 1)
- Tbc1d32 (TBC1 domain family, member 32)
- Tctn3 (tectonic family member 3)
- Tmem107 (transmembrane protein 107)
